Set: mitochondrial fragmentation involved in apoptotic process
Species: Homo sapiens
Database: Harmonizome dataset GO Biological Process Annotations
Description: The change in the morphology of the mitochondria in an apoptotic cell from a highly branched network to a fragmented vesicular form. (Gene Ontology, GO_0043653)
Link: http://amigo.geneontology.org/amigo/term/GO:0043653
Set type: biological process
Association: gene-biological process associations from curated gene annotations
Measurement: association by literature curation

Genes (9):
- CCAR2 (cell cycle and apoptosis regulator 2)
- FIS1 (fission, mitochondrial 1)
- ERBB4 (erb-b2 receptor tyrosine kinase 4)
- ATG3 (autophagy related 3)
- NPTX1 (neuronal pentraxin 1)
- BAX (BCL2 associated X, apoptosis regulator)
- MFF (mitochondrial fission factor)
- BNIP3 (BCL2 interacting protein 3)
- DNM1L (dynamin 1L)
